Organism: Rattus norvegicus
Source: Rat Genome Database disease ontology annotations
Evidence codes: ISO sequence orthology

Genes annotated directly (1):
- Mdm4 (MDM4 regulator of p53): ISO from OMIM; ISO from ClinVar PMID:25741868

Disease: Bone Marrow Failure Syndrome 6
Identifier: DOID:9003643
Synonyms: BMFS6; MDM4-RELATED DISORDER
Parent terms: is a Congenital Bone Marrow Failure Syndromes
